Organism: Gallus gallus
Source: Gene Ontology annotations
Aspect: biological process
Evidence codes: IBA biological aspect of ancestor; IEA electronic annotation; ISS sequence or structural similarity

Genes annotated directly (5):
- ALKBH8 (alkB homolog 8, tRNA methyltransferase): involved in, IBA; IEA
- URM1 (ubiquitin related modifier 1): involved in, ISS; IEA
- GTPBP3 (GTP binding protein 3 (mitochondrial)): involved in, IBA
- ELP3 (elongator acetyltransferase complex subunit 3): involved in, ISS
- ELP4 (elongator acetyltransferase complex subunit 4): involved in, IEA; IBA

Genes annotated directly: involved in, IEA (6):
- CTU2 (cytosolic thiouridylase subunit 2)
- ELP2 (elongator acetyltransferase complex subunit 2)
- IKBKAP (inhibitor of kappa light polypeptide gene enhancer in B-cells, kinase complex-associated protein)
- MTO1 (mitochondrial tRNA translation optimization 1)
- MOCS3 (molybdenum cofactor synthesis 3)
- ELP6 (elongator acetyltransferase complex subunit 6)

Further genes annotated to more specific terms (2):
- MPST (mercaptopyruvate sulfurtransferase)
- TRMU (tRNA 5-methylaminomethyl-2-thiouridylate methyltransferase)

GO term: tRNA wobble uridine modification
The process in which a uridine at position 34 of a tRNA is post-transcriptionally modified. The wobble nucleoside of the tRNA sequence  (position 34) corresponds to the first position of the anticodon.
Identifier: GO:0002098
Parent terms: is a tRNA wobble base modification
Child terms with annotated genes: tRNA wobble position uridine thiolation (4); tRNA wobble base 5-methoxycarbonylmethyl-2-thiouridinylation (2); mitochondrial tRNA wobble uridine modification (3)
